Organism: Xenopus tropicalis
Source: Gene Ontology annotations
Aspect: biological process
Evidence codes: IBA biological aspect of ancestor; IEA electronic annotation

Genes annotated directly (1):
- fto (FTO alpha-ketoglutarate dependent dioxygenase): acts upstream of or within, IEA | involved in, IBA

GO term: RNA repair
Any process that results in the repair of damaged RNA.
Identifier: GO:0042245
Parent terms: is a RNA metabolic process
